Glycogen Synthetase Deficiency
Mus musculus, PathWhiz, Enrichment Map gene sets

Identifier: PW121872
Note: members projected from human orthologs

Genes (4):
- Ugt8a (UDP galactosyltransferase 8A)
- Gusb (glucuronidase, beta)
- Gpi1 (glucose-6-phosphate isomerase 1)
- Hk1 (hexokinase 1)
